# synaptonemal complex (GO:0000795)

Organism: Homo sapiens
Source: miEAA, GO Annotations indirect mature

microRNAs (155):
hsa-let-7b-5p, hsa-miR-1-3p, hsa-miR-103a-3p, hsa-miR-106a-3p, hsa-miR-107, hsa-miR-122-5p, hsa-miR-1225-3p, hsa-miR-1226-3p, hsa-miR-124-3p, hsa-miR-1245a, hsa-miR-1253, hsa-miR-128-3p, hsa-miR-1292-5p, hsa-miR-1301-3p, hsa-miR-1303, hsa-miR-1305, hsa-miR-130b-5p, hsa-miR-136-5p, hsa-miR-143-5p, hsa-miR-1470, hsa-miR-187-3p, hsa-miR-188-5p, hsa-miR-195-3p, hsa-miR-200c-3p, hsa-miR-208a-5p,
hsa-miR-208b-5p, hsa-miR-20a-5p, hsa-miR-214-3p, hsa-miR-219a-1-3p, hsa-miR-26a-2-3p, hsa-miR-26b-5p, hsa-miR-302a-3p, hsa-miR-302b-3p, hsa-miR-302c-3p, hsa-miR-302d-3p, hsa-miR-302e, hsa-miR-30c-1-3p, hsa-miR-30c-2-3p, hsa-miR-30c-5p, hsa-miR-30e-5p, hsa-miR-3135b, hsa-miR-3140-3p, hsa-miR-3150b-3p, hsa-miR-3189-5p, hsa-miR-3190-3p, hsa-miR-3194-3p, hsa-miR-3200-5p, hsa-miR-324-5p, hsa-miR-361-3p, hsa-miR-3613-3p,
hsa-miR-3652, hsa-miR-3663-3p, hsa-miR-3663-5p, hsa-miR-3667-3p, hsa-miR-3680-3p, hsa-miR-3680-5p, hsa-miR-371a-5p, hsa-miR-371b-5p, hsa-miR-372-3p, hsa-miR-372-5p, hsa-miR-373-3p, hsa-miR-373-5p, hsa-miR-378a-5p, hsa-miR-3917, hsa-miR-411-5p, hsa-miR-421, hsa-miR-425-3p, hsa-miR-431-5p, hsa-miR-4426, hsa-miR-4427, hsa-miR-4430, hsa-miR-450b-5p, hsa-miR-4647, hsa-miR-4662b, hsa-miR-4680-3p,
hsa-miR-4689, hsa-miR-4691-3p, hsa-miR-4707-3p, hsa-miR-4747-5p, hsa-miR-4749-3p, hsa-miR-4753-3p, hsa-miR-4768-5p, hsa-miR-4784, hsa-miR-493-3p, hsa-miR-5003-3p, hsa-miR-500a-5p, hsa-miR-501-5p, hsa-miR-504-3p, hsa-miR-5047, hsa-miR-507, hsa-miR-515-5p, hsa-miR-5187-3p, hsa-miR-5189-3p, hsa-miR-5196-5p, hsa-miR-519a-3p, hsa-miR-519b-3p, hsa-miR-519c-3p, hsa-miR-519e-5p, hsa-miR-520a-3p, hsa-miR-520b-3p,
hsa-miR-520c-3p, hsa-miR-520d-3p, hsa-miR-520e-3p, hsa-miR-557, hsa-miR-5691, hsa-miR-5693, hsa-miR-5698, hsa-miR-571, hsa-miR-6072, hsa-miR-6077, hsa-miR-6131, hsa-miR-616-5p, hsa-miR-627-3p, hsa-miR-629-3p, hsa-miR-640, hsa-miR-6499-3p, hsa-miR-6510-3p, hsa-miR-6513-3p, hsa-miR-6516-5p, hsa-miR-652-3p, hsa-miR-670-3p, hsa-miR-6731-5p, hsa-miR-6734-3p, hsa-miR-6750-3p, hsa-miR-6769a-3p,
hsa-miR-6770-5p, hsa-miR-6777-3p, hsa-miR-6788-5p, hsa-miR-6789-3p, hsa-miR-6790-3p, hsa-miR-6795-3p, hsa-miR-6805-3p, hsa-miR-6809-3p, hsa-miR-6821-3p, hsa-miR-6826-3p, hsa-miR-6832-3p, hsa-miR-6833-3p, hsa-miR-6833-5p, hsa-miR-6843-3p, hsa-miR-6848-3p, hsa-miR-6858-5p, hsa-miR-6871-5p, hsa-miR-6878-5p, hsa-miR-6887-3p, hsa-miR-6891-3p, hsa-miR-7-5p, hsa-miR-7108-3p, hsa-miR-7114-5p, hsa-miR-7156-3p, hsa-miR-8079,
hsa-miR-8081, hsa-miR-8085, hsa-miR-877-3p, hsa-miR-891a-3p, hsa-miR-96-5p
